Organism: Rattus norvegicus
Source: miEAA, miRTarBase mature

microRNAs (1):
- rno-miR-223-3p

microRNA set: Kcnd2
